# BCKDHA

Organism: Homo sapiens
Source: miEAA, miRTarBase mature

microRNAs (2):
- hsa-miR-193b-3p
- hsa-miR-29c-3p
